# Pdgfb

Organism: Mus musculus
Source: miEAA, miRTarBase mature

microRNAs (2):
mmu-miR-31-5p mmu-miR-150-5p
